Organism: Gallus gallus
Source: Gene Ontology annotations
Aspect: molecular function
Evidence codes: IBA biological aspect of ancestor; IEA electronic annotation

Genes annotated directly (1):
- TRMU (tRNA 5-methylaminomethyl-2-thiouridylate methyltransferase): enables, IEA; IBA

GO term: tRNA-5-taurinomethyluridine 2-sulfurtransferase activity
Catalysis of 5-taurinomethyluridine in tRNA + a [protein]-S-sulfanylcysteine + ATP + a reduced electron acceptor = a 5-taurinomethyl-2-thiouridine in tRNA + a [protein]-L-cysteine + AMP + an oxidized electron acceptor + diphosphate + H+.
Identifier: GO:0061708
Parent terms: is a sulfurtransferase activity; is a catalytic activity, acting on a tRNA
